Transcription factor: SMAD1 (SMAD family member 1) (part 1 of 4)
Species: Homo sapiens
Database: TFLink, small- and large-scale evidence

Targets (12414):
A4GALT, AAAS, AACS, AADAT, AAGAB, AAK1, AAMDC, AANAT, AAR2, AARS1, AARS2, AARSD1, AASDH, AASDHPPT, AASS, AATF, ABCA1, ABCA10, ABCA13, ABCA2, ABCA3, ABCA4, ABCA5, ABCA7, ABCB1,
ABCB10, ABCB6, ABCB8, ABCB9, ABCC1, ABCC10, ABCC11, ABCC12, ABCC4, ABCC5, ABCD1, ABCD2, ABCD3, ABCD4, ABCF1, ABCF2, ABCF3, ABCG1, ABCG2, ABHD1, ABHD10, ABHD11, ABHD12, ABHD12B, ABHD13,
ABHD14A-ACY1, ABHD14B, ABHD15, ABHD16A, ABHD17B, ABHD17C, ABHD18, ABHD2, ABHD3, ABHD4, ABHD5, ABI1, ABI2, ABITRAM, ABL1, ABL2, ABLIM1, ABLIM2, ABLIM3, ABR, ABRAXAS1, ABRAXAS2, ABT1, ABTB1, ABTB2,
ABTB3, ACAA1, ACACA, ACACB, ACAD10, ACAD11, ACAD8, ACAD9, ACADL, ACADM, ACADS, ACADSB, ACAN, ACAP2, ACAP3, ACAT1, ACAT2, ACBD3, ACBD4, ACBD5, ACBD6, ACCS, ACD, ACE, ACE2,
ACER3, ACHE, ACIN1, ACKR1, ACKR2, ACKR3, ACLY, ACO1, ACO2, ACOT11, ACOT12, ACOT13, ACOT7, ACOT8, ACOX1, ACOX2, ACOX3, ACOXL, ACP1, ACP2, ACP3, ACP5, ACRBP, ACSF2, ACSF3,
ACSL1, ACSL3, ACSL6, ACSM1, ACSM3, ACSS2, ACTA2, ACTB, ACTBL2, ACTG1, ACTL6A, ACTL6B, ACTMAP, ACTN1, ACTN2, ACTN3, ACTN4, ACTR10, ACTR1A, ACTR1B, ACTR2, ACTR3, ACTR3B, ACTR3C, ACTR5,
ACTR6, ACTRT3, ACVR1, ACVR1B, ACVR2A, ACVR2B, ACVRL1, ACY1, ACYP1, ACYP2, ADA2, ADAM10, ADAM11, ADAM12, ADAM15, ADAM17, ADAM19, ADAM22, ADAM23, ADAM28, ADAM29, ADAM8, ADAM9, ADAMDEC1, ADAMTS12,
ADAMTS14, ADAMTS17, ADAMTS18, ADAMTS2, ADAMTS20, ADAMTS3, ADAMTS6, ADAMTSL1, ADAMTSL2, ADAMTSL3, ADAMTSL4, ADAMTSL5, ADAP1, ADAP2, ADAR, ADARB1, ADAT1, ADAT2, ADAT3, ADCK1, ADCY1, ADCY2, ADCY4, ADCY6, ADCY7,
ADCY9, ADCYAP1R1, ADD1, ADD2, ADD3, ADGRA1, ADGRA3, ADGRB1, ADGRB3, ADGRD1, ADGRE2, ADGRE3, ADGRE5, ADGRF3, ADGRG1, ADGRG2, ADGRG3, ADGRG5, ADGRG7, ADGRL1, ADGRL2, ADGRL4, ADGRV1, ADH5, ADHFE1,
ADIPOR1, ADIPOR2, ADIRF, ADISSP, ADK, ADM, ADNP, ADO, ADORA1, ADORA2A, ADORA3, ADPGK, ADPRH, ADPRM, ADPRS, ADRA1B, ADRA1D, ADRA2A, ADRA2B, ADRA2C, ADRM1, ADSL, ADSS1, ADSS2, ADTRP,
AEBP2, AEN, AFAP1, AFDN, AFF1, AFF3, AFF4, AFG1L, AFG2A, AFG2B, AFG3L2, AFMID, AFP, AFTPH, AGA, AGAP1, AGAP2, AGAP3, AGBL2, AGBL3, AGBL5, AGER, AGFG1, AGFG2, AGGF1,
AGK, AGL, AGO1, AGO2, AGO3, AGO4, AGPAT1, AGPAT2, AGPAT3, AGPAT4, AGPAT5, AGPS, AGR2, AGRN, AGT, AGTRAP, AGXT, AHCTF1, AHCY, AHCYL1, AHCYL2, AHDC1, AHI1, AHNAK, AHNAK2,
AHR, AHRR, AHSA1, AHSA2P, AHSP, AIDA, AIF1, AIF1L, AIFM1, AIFM3, AIG1, AIM2, AIMP1, AIMP2, AIPL1, AIRIM, AJAP1, AJUBA, AK2, AK3, AK4, AK5, AK6, AK7, AK9,
AKAP1, AKAP10, AKAP11, AKAP12, AKAP13, AKAP17A, AKAP19, AKAP3, AKAP7, AKAP8, AKAP8L, AKAP9, AKIP1, AKIRIN1, AKIRIN2, AKNA, AKNAD1, AKR1A1, AKR1B1, AKR1B15, AKR1C1, AKR1C2, AKR1D1, AKR7A2, AKT1S1,
AKT2, AKT3, ALAD, ALAS1, ALCAM, ALDH16A1, ALDH1A1, ALDH1A2, ALDH1B1, ALDH1L1, ALDH1L2, ALDH2, ALDH3A2, ALDH3B1, ALDH4A1, ALDH5A1, ALDH7A1, ALDH9A1, ALDOA, ALDOC, ALG10, ALG10B, ALG11, ALG12, ALG13,
ALG14, ALG2, ALG3, ALG5, ALG8, ALG9, ALK, ALKAL2, ALKBH1, ALKBH2, ALKBH3, ALKBH5, ALKBH6, ALKBH7, ALKBH8, ALMS1, ALOX5AP, ALOXE3, ALPK1, ALPK2, ALPL, ALS2, ALX4, ALYREF, AMACR,
AMBRA1, AMD1, AMDHD2, AMER3, AMFR, AMHR2, AMIGO1, AMIGO2, AMMECR1, AMN1, AMOTL1, AMOTL2, AMPD2, AMPD3, AMPH, AMZ2, ANAPC1, ANAPC11, ANAPC13, ANAPC15, ANAPC16, ANAPC2, ANAPC4, ANAPC5, ANAPC7,
ANG, ANGEL1, ANGPT1, ANGPT2, ANGPT4, ANGPTL1, ANGPTL2, ANGPTL4, ANGPTL6, ANK1, ANK2, ANK3, ANKDD1B, ANKEF1, ANKFY1, ANKH, ANKHD1, ANKHD1-EIF4EBP3, ANKIB1, ANKLE1, ANKLE2, ANKMY1, ANKMY2, ANKRA2, ANKRD1,
ANKRD10, ANKRD11, ANKRD12, ANKRD13A, ANKRD13C, ANKRD13C-DT, ANKRD13D, ANKRD16, ANKRD17, ANKRD18A, ANKRD18B, ANKRD2, ANKRD22, ANKRD23, ANKRD24, ANKRD26, ANKRD28, ANKRD29, ANKRD31, ANKRD33B, ANKRD34A, ANKRD36, ANKRD36B, ANKRD37, ANKRD39,
ANKRD40, ANKRD42, ANKRD44, ANKRD46, ANKRD49, ANKRD50, ANKRD52, ANKRD53, ANKRD54, ANKRD55, ANKRD6, ANKRD62, ANKRD63, ANKS1A, ANKS1B, ANKS3, ANKS6, ANKUB1, ANKZF1, ANLN, ANO1, ANO10, ANO2, ANO3, ANO4,
ANO6, ANO8, ANP32A, ANP32B, ANP32E, ANPEP, ANTKMT, ANTXR1, ANTXR2, ANTXRL, ANXA1, ANXA11, ANXA2, ANXA2R, ANXA3, ANXA4, ANXA5, ANXA6, ANXA7, AOAH, AOC1, AOC2, AOPEP, AOX1, AP1AR,
AP1B1, AP1G1, AP1G2, AP1M1, AP1S1, AP1S2, AP1S3, AP2A1, AP2B1, AP2M1, AP2S1, AP3B1, AP3D1, AP3M1, AP3M2, AP3S1, AP3S2, AP4B1, AP4E1, AP4M1, AP4S1, AP5B1, AP5M1, AP5S1, AP5Z1,
APAF1, APBA1, APBA2, APBA3, APBB1, APBB1IP, APBB2, APBB3, APC, APC2, APCDD1, APEH, APELA, APEX1, APEX2, APH1B, API5, APIP, APLF, APLNR, APLP1, APLP2, APMAP, APOB, APOBEC1,
APOBEC3A, APOBEC3C, APOBEC3D, APOBEC3H, APOBR, APOC1, APOC2, APOD, APOE, APOL3, APOL4, APOL6, APOLD1, APOM, APOO, APOOL, APP, APPBP2, APPL1, APPL2, APRT, APTX, AQP1, AQP10, AQP3,
AQP6, AQP7, AQP8, AQR, ARAP1, ARAP2, ARAP3, ARB2A, ARCN1, AREG, AREL1, ARF1, ARF3, ARF4, ARF5, ARF6, ARFGAP1, ARFGAP2, ARFGAP3, ARFGEF1, ARFGEF2, ARFGEF3, ARFIP1, ARFIP2, ARFRP1,
ARG2, ARHGAP1, ARHGAP11A, ARHGAP11B, ARHGAP12, ARHGAP15, ARHGAP17, ARHGAP18, ARHGAP19, ARHGAP20, ARHGAP21, ARHGAP22, ARHGAP24, ARHGAP25, ARHGAP26, ARHGAP27, ARHGAP28, ARHGAP30, ARHGAP31, ARHGAP32, ARHGAP33, ARHGAP4, ARHGAP40, ARHGAP42, ARHGAP45,
ARHGAP5, ARHGAP9, ARHGDIA, ARHGDIB, ARHGEF1, ARHGEF10, ARHGEF10L, ARHGEF11, ARHGEF12, ARHGEF16, ARHGEF17, ARHGEF18, ARHGEF19, ARHGEF2, ARHGEF26, ARHGEF28, ARHGEF3, ARHGEF33, ARHGEF37, ARHGEF4, ARHGEF40, ARHGEF6, ARHGEF7, ARHGEF9, ARID1A,
ARID1B, ARID2, ARID3A, ARID3B, ARID4A, ARID4B, ARID5A, ARID5B, ARIH1, ARIH2, ARIH2OS, ARK2N, ARL1, ARL10, ARL14EP, ARL15, ARL16, ARL2, ARL2-SNX15, ARL3, ARL4A, ARL4D, ARL5A, ARL5B, ARL5C,
ARL6, ARL6IP1, ARL6IP4, ARL6IP5, ARL6IP6, ARL8A, ARL8B, ARMC1, ARMC10, ARMC12, ARMC5, ARMC6, ARMC7, ARMC8, ARMC9, ARMCX4, ARMH1, ARMH3, ARMH4, ARNT, ARNT2, ARPC1A, ARPC1B, ARPC2, ARPC3,
ARPC4, ARPC4-TTLL3, ARPC5, ARPC5L, ARPP19, ARPP21, ARRB1, ARRB2, ARRDC2, ARRDC3, ARRDC4, ARSA, ARSF, ARSG, ARSJ, ARSK, ART3, ART4, ART5, ARTN, ARV1, ARVCF, ASAH1, ASAH2B, ASAP1,
ASAP2, ASAP3, ASB1, ASB13, ASB16, ASB2, ASB3, ASB4, ASB5, ASB6, ASB7, ASB8, ASCC1, ASCC2, ASCC3, ASDURF, ASF1A, ASF1B, ASGR2, ASH1L, ASH2L, ASIC1, ASIC2, ASIC4, ASL,
ASMTL, ASNS, ASNSD1, ASPH, ASPM, ASPSCR1, ASRGL1, ASS1, ASTE1, ASTL, ASXL1, ASXL2, ATAD1, ATAD2, ATAD2B, ATAD3A, ATAD3B, ATAD5, ATE1, ATF1, ATF2, ATF3, ATF4, ATF5, ATF6,
ATF6B, ATF7, ATF7-NPFF, ATF7IP, ATF7IP2, ATG10, ATG101, ATG12, ATG13, ATG14, ATG16L2, ATG2A, ATG3, ATG4A, ATG4B, ATG4C, ATG4D, ATG5, ATG7, ATG9A, ATG9B, ATIC, ATL1, ATL2, ATL3,
ATM, ATMIN, ATN1, ATOH8, ATOSB, ATOX1, ATP10B, ATP11A, ATP11B, ATP11C, ATP13A1, ATP13A2, ATP13A3, ATP13A4, ATP1A1, ATP1A3, ATP1A4, ATP1B1, ATP1B3, ATP23, ATP2A1, ATP2A2, ATP2A3, ATP2B1, ATP2B2,
ATP2B4, ATP2C1, ATP5F1A, ATP5F1B, ATP5F1C, ATP5F1D, ATP5F1E, ATP5IF1, ATP5MC1, ATP5MC2, ATP5MC3, ATP5ME, ATP5MF, ATP5MF-PTCD1, ATP5MJ, ATP5MK, ATP5PB, ATP5PD, ATP5PF, ATP5PO, ATP6AP1L, ATP6AP2, ATP6V0A1, ATP6V0A2, ATP6V0B,
ATP6V0C, ATP6V0D1, ATP6V0E1, ATP6V0E2, ATP6V1A, ATP6V1B2, ATP6V1C1, ATP6V1D, ATP6V1E1, ATP6V1E2, ATP6V1F, ATP6V1G1, ATP6V1G2, ATP6V1G2-DDX39B, ATP6V1H, ATP7A, ATP7B, ATP8A1, ATP8A2, ATP8B2, ATP8B3, ATP8B4, ATPAF1, ATPAF2, ATPSCKMT,
ATR, ATRAID, ATRIP, ATRN, ATXN1, ATXN10, ATXN1L, ATXN2, ATXN2L, ATXN7, ATXN7L1, ATXN7L2, ATXN7L3, ATXN7L3B, AUH, AUNIP, AUP1, AURKA, AURKAIP1, AURKB, AUTS2, AVIL, AVL9, AVP, AVPI1,
AVPR1A, AVPR2, AXDND1, AXIN1, AXL, AZI2, AZIN1, AZU1, B2M, B3GALNT2, B3GALT4, B3GALT6, B3GAT3, B3GLCT, B3GNT2, B3GNT3, B3GNT4, B3GNT5, B3GNT7, B3GNT8, B4GALNT1, B4GALNT2, B4GALT1, B4GALT3, B4GALT4,
B4GALT5, B4GALT7, B4GAT1, B9D1, B9D2, BAALC, BABAM2, BACE1, BACH1, BACH2, BAD, BAG1, BAG2, BAG3, BAG4, BAG5, BAG6, BAHCC1, BAHD1, BAIAP2, BAIAP2L1, BAIAP3, BAMBI, BANF1, BANK1,
BANP, BAP1, BAP18, BARD1, BARHL1, BASP1, BATF, BATF2, BATF3, BAX, BAZ1A, BAZ1B, BAZ2A, BAZ2B, BBC3, BBIP1, BBLN, BBOF1, BBS1, BBS10, BBS12, BBS4, BBS5, BBS9, BBX,
BCAM, BCAN, BCAP29, BCAP31, BCAR3, BCAS2, BCAS3, BCAS4, BCAT1, BCAT2, BCCIP, BCDIN3D, BCHE, BCKDHA, BCKDHB, BCKDK, BCL10, BCL11A, BCL2, BCL2A1, BCL2L1, BCL2L11, BCL2L12, BCL2L13, BCL2L14,
BCL2L2, BCL3, BCL6, BCL6B, BCL7B, BCL7C, BCL9, BCL9L, BCLAF1, BCO1, BCO2, BCOR, BCORL1, BCR, BCS1L, BDH2, BDP1, BECN1, BEGAIN, BEND3, BEND6, BEST1, BEST3, BET1, BET1L,
BEX1, BEX4, BFAR, BFSP1, BFSP2, BHLHE40, BHMT, BICC1, BICD1, BICD2, BICDL1, BICDL2, BICRA, BICRAL, BID, BIN1, BIN2, BIN3, BIRC2, BIRC3, BIRC5, BIRC6, BIVM, BKGD, BLCAP,
BLM, BLMH, BLNK, BLOC1S1, BLOC1S2, BLOC1S3, BLOC1S4, BLOC1S5, BLOC1S5-TXNDC5, BLOC1S6, BLTP1, BLTP2, BLTP3A, BLTP3B, BLVRA, BMERB1, BMF, BMI1, BMP1, BMP2, BMP2K, BMP4, BMP5, BMP7, BMP8B,
BMPER, BMPR1A, BMPR1B, BMPR2, BMS1, BMX, BNC2, BNIP1, BNIP2, BNIP3, BNIP3L, BOD1, BOD1L1, BOLA1, BOLA3, BOP1, BORA, BORCS5, BORCS7, BORCS7-ASMT, BORCS8, BPGM, BPHL, BPI, BPIFB4,
BPIFC, BPNT2, BPTF, BRAF, BRAP, BRAT1, BRCA1, BRCA2, BRD10, BRD2, BRD3, BRD3OS, BRD4, BRD7, BRD8, BRD9, BRF1, BRF2, BRI3, BRI3BP, BRICD5, BRIP1, BRIX1, BRK1, BRME1,
BRMS1, BRMS1L, BROX, BRPF1, BRPF3, BRSK1, BRSK2, BRWD1, BSCL2, BSDC1, BSG, BSN, BSND, BST2, BTAF1, BTBD1, BTBD10, BTBD18, BTBD19, BTBD2, BTBD3, BTBD6, BTBD7, BTD, BTF3,
BTF3L4, BTG1, BTG2, BTG3, BTK, BTRC, BUB1, BUB1B, BUB3, BUD13, BUD23, BUD31, BYSL, BZW1, BZW2, C10orf105, C10orf143, C10orf55, C10orf67, C10orf90, C11orf21, C11orf24, C11orf42, C11orf52, C11orf65,
C11orf68, C11orf71, C11orf86, C11orf96, C11orf98, C12orf43, C12orf57, C12orf60, C12orf76, C14orf119, C14orf39, C14orf93, C15orf40, C15orf61, C16orf46, C16orf54, C16orf86, C16orf95, C17orf100, C17orf113, C17orf58, C17orf67, C17orf75, C18orf21, C18orf32,
C18orf54, C19orf12, C19orf25, C19orf38, C19orf44, C19orf47, C19orf48P, C19orf53, C19orf73, C19orf81, C19orf84, C1GALT1, C1GALT1C1, C1orf105, C1orf122, C1orf141, C1orf159, C1orf162, C1orf174, C1orf21, C1orf216, C1orf232, C1orf50, C1orf52, C1orf53,
C1orf74, C1orf87, C1QB, C1QBP, C1QC, C1QTNF3, C1QTNF6, C1R, C1RL, C1S, C2, C20orf141, C20orf203, C20orf96, C21orf58, C21orf91, C22orf23, C22orf39, C22orf42, C22orf46P, C2CD2, C2CD2L, C2CD3, C2CD5, C2orf15,
C2orf42, C2orf68, C2orf69, C2orf76, C2orf92, C3, C3AR1, C3orf18, C3orf36, C3orf38, C3orf49, C3orf52, C3orf80, C3orf86P, C4BPB, C4orf33, C4orf36, C4orf46, C5, C5AR1, C5AR2, C5orf15, C5orf22, C5orf24, C5orf34,
C5orf47, C6orf120, C6orf132, C6orf136, C6orf141, C6orf47, C6orf52, C6orf62, C6orf89, C7, C7orf25, C8G, C8orf33, C8orf34, C8orf44, C8orf58, C8orf76, C8orf82, C8orf88, C9, C9orf40, C9orf43, C9orf72, C9orf78, C9orf85,
CA1, CA11, CA12, CA13, CA14, CA2, CA5B, CA8, CAAP1, CAB39, CAB39L, CABCOCO1, CABIN1, CABLES1, CABLES2, CABP1, CACFD1, CACHD1, CACNA1A, CACNA1C, CACNA1D, CACNA1H, CACNA1I, CACNA1S, CACNA2D1,
CACNA2D3, CACNA2D4, CACNB1, CACNB2, CACNB3, CACNG8, CACTIN, CACUL1, CACYBP, CAD, CADM1, CADM2, CADPS2, CAGE1, CALB1, CALB2, CALCOCO2, CALCR, CALCRL, CALD1, CALHM6, CALM1, CALM2, CALM3, CALML4,
CALML6, CALR, CALR3, CALU, CAMK1D, CAMK2G, CAMK4, CAMKK1, CAMKK2, CAMKMT, CAMLG, CAMP, CAMSAP2, CAMSAP3, CAMTA1, CAMTA2, CAND1, CAND2, CANT1, CANX, CAP1, CAP2, CAPG, CAPN1, CAPN10,
CAPN12, CAPN14, CAPN15, CAPN7, CAPNS1, CAPRIN1, CAPRIN2, CAPS2, CAPZA1, CAPZA2, CAPZB, CARD10, CARD19, CARD8, CARD9, CARF, CARHSP1, CARINH, CARM1, CARMIL1, CARMIL2, CARMIL3, CARNMT1, CARNS1, CARS1,
CARS2, CASC3, CASD1, CASK, CASKIN2, CASP1, CASP10, CASP2, CASP3, CASP4, CASP5, CASP6, CASP7, CASP8, CASP9, CASS4, CAST, CASTOR1, CASTOR3P, CASZ1, CAT, CATIP, CATSPER1, CATSPER4, CATSPERD,
CATSPERG, CAV1, CAV2, CAVIN1, CAVIN2, CBARP, CBFA2T2, CBFA2T3, CBFB, CBL, CBLL1, CBLN1, CBLN3, CBR4, CBX1, CBX2, CBX3, CBX4, CBX5, CBX6, CBX7, CBX8, CBY1, CC2D1A, CC2D1B,
CC2D2A, CC2D2B, CCAR1, CCAR2, CCBE1, CCDC102B, CCDC106, CCDC107, CCDC112, CCDC116, CCDC117, CCDC12, CCDC121, CCDC124, CCDC125, CCDC126, CCDC127, CCDC13, CCDC134, CCDC136, CCDC137, CCDC138, CCDC14, CCDC140, CCDC142,
CCDC144NL, CCDC148, CCDC149, CCDC15, CCDC150, CCDC159, CCDC160, CCDC163, CCDC169, CCDC170, CCDC171, CCDC174, CCDC175, CCDC177, CCDC178, CCDC18, CCDC186, CCDC191, CCDC192, CCDC194, CCDC196, CCDC24, CCDC25, CCDC28A, CCDC28A-AS1,
CCDC30, CCDC32, CCDC33, CCDC39, CCDC42, CCDC43, CCDC47, CCDC51, CCDC57, CCDC59, CCDC6, CCDC61, CCDC63, CCDC66, CCDC68, CCDC69, CCDC7, CCDC71, CCDC71L, CCDC77, CCDC78, CCDC8, CCDC80, CCDC82, CCDC83,
CCDC85A, CCDC85B, CCDC85C, CCDC86, CCDC87, CCDC88A, CCDC88B, CCDC88C, CCDC90B, CCDC91, CCDC92, CCDC97, CCDC9B, CCER2, CCL1, CCL16, CCL2, CCL23, CCL24, CCL25, CCL26, CCL27, CCL28, CCL3, CCL3L1,
CCL4, CCL4L1, CCL5, CCL7, CCM2, CCM2L, CCN1, CCN2, CCN3, CCNA2, CCNB1, CCNB3, CCNC, CCND2, CCND3, CCNDBP1, CCNE1, CCNE2, CCNF, CCNG1, CCNG2, CCNH, CCNI, CCNI2, CCNJ,
CCNJL, CCNK, CCNL1, CCNL2, CCNO, CCNT1, CCNT2, CCNY, CCNYL1, CCP110, CCPG1, CCR1, CCR2, CCR3, CCR4, CCR5, CCR7, CCRL2, CCS, CCSAP, CCSER2, CCT2, CCT3, CCT4, CCT5,
CCT6A, CCT6B, CCT7, CCT8, CD101, CD14, CD151, CD160, CD163, CD164, CD180, CD1C, CD1D, CD2, CD200R1, CD200R1L, CD207, CD209, CD22, CD226, CD24, CD244, CD274, CD276, CD2AP,
CD2BP2, CD300A, CD300C, CD300LB, CD300LD, CD300LF, CD300LG, CD320, CD33, CD34, CD36, CD3D, CD3G, CD44, CD46, CD47, CD48, CD52, CD53, CD55, CD58, CD59, CD6, CD63, CD68,
CD69, CD72, CD74, CD80, CD82, CD86, CD8A, CD93, CD96, CD99, CDA, CDADC1, CDAN1, CDC123, CDC14A, CDC14B, CDC16, CDC20, CDC20B, CDC23, CDC25A, CDC25C, CDC26, CDC27, CDC34,
CDC37, CDC37L1, CDC40, CDC42, CDC42BPA, CDC42BPB, CDC42BPG, CDC42EP2, CDC42EP3, CDC42EP4, CDC42SE1, CDC42SE2, CDC45, CDC50A, CDC6, CDC7, CDC73, CDCA2, CDCA3, CDCA4, CDCA5, CDCA7, CDCA8, CDCP2, CDH1,
CDH10, CDH11, CDH17, CDH23, CDH24, CDH5, CDH9, CDHR2, CDHR3, CDIN1, CDIP1, CDK1, CDK11A, CDK11B, CDK12, CDK13, CDK14, CDK16, CDK17, CDK18, CDK19, CDK2, CDK2AP1, CDK2AP2, CDK3,
CDK4, CDK5, CDK5R1, CDK5R2, CDK5RAP1, CDK5RAP2, CDK5RAP3, CDK6, CDK7, CDK8, CDK9, CDKAL1, CDKL1, CDKL3, CDKL4, CDKN1A, CDKN1B, CDKN1C, CDKN2A, CDKN2AIP, CDKN2B, CDKN2C, CDKN2D, CDKN3, CDNF,
CDON, CDPF1, CDR2, CDR2L, CDRT4, CDS2, CDT1, CDV3, CDX2, CDYL, CEACAM1, CEACAM19, CEACAM21, CEACAM3, CEACAM5, CEACAM7, CEACAM8, CEBPA, CEBPB, CEBPE, CEBPG, CEBPZ, CEBPZOS, CECR2, CELA2A,
CELF1, CELF2, CELF3, CELF5, CELSR1, CELSR3, CEMIP, CEMP1, CENATAC, CEND1, CENPA, CENPB, CENPBD1P, CENPE, CENPF, CENPH, CENPI, CENPK, CENPL, CENPM, CENPN, CENPO, CENPP, CENPQ, CENPS,
CENPS-CORT, CENPT, CENPU, CENPV, CENPW, CEP104, CEP112, CEP120, CEP131, CEP135, CEP152, CEP162, CEP170, CEP170B, CEP19, CEP192, CEP20, CEP250, CEP290, CEP295, CEP350, CEP43, CEP44, CEP55, CEP57,
CEP57L1, CEP63, CEP68, CEP70, CEP72, CEP76, CEP78, CEP83, CEP85, CEP85L, CEP89, CEP95, CEPT1, CER1, CERCAM, CERK, CERS4, CERS5, CERS6, CES1, CES2, CES3, CES5A, CETN2, CETN3,
CFAP119, CFAP161, CFAP184, CFAP20, CFAP210, CFAP221, CFAP251, CFAP263, CFAP276, CFAP298, CFAP298-TCP10L, CFAP410, CFAP418, CFAP45, CFAP52, CFAP54, CFAP61, CFAP65, CFAP68, CFAP69, CFAP74, CFAP77, CFAP90, CFAP96, CFAP97,
CFAP97D1, CFDP1, CFL1, CFL2, CFLAR, CFP, CGGBP1, CGN, CGRRF1, CHAC1, CHAC2, CHAF1A, CHAF1B, CHAMP1, CHCHD1, CHCHD10, CHCHD2, CHCHD3, CHCHD4, CHCHD5, CHCHD6, CHCHD7, CHCT1, CHD1, CHD1L,
CHD2, CHD4, CHD6, CHD7, CHD8, CHD9, CHEK1, CHEK2, CHERP, CHFR, CHGB, CHI3L1, CHI3L2, CHIC2, CHID1, CHIT1, CHKA, CHKB, CHLSN, CHM, CHML, CHMP1A, CHMP1B, CHMP2A, CHMP2B,
CHMP3, CHMP4A, CHMP4B, CHMP4C, CHMP5, CHMP6, CHMP7, CHN1, CHN2, CHPF, CHPF2, CHPT1, CHRAC1, CHRD, CHRM3, CHRNA5, CHRNA6, CHRNA7, CHRNE, CHST10, CHST11, CHST12, CHST13, CHST14, CHST2,
CHST3, CHST7, CHST8, CHSY1, CHTF18, CHTF8, CHTOP, CHUK, CHURC1-FNTB, CIAO1, CIAO2A, CIAO2B, CIAO3, CIAPIN1, CIART, CIB1, CIB2, CIB4, CIBAR1, CIC, CIDEB, CIITA, CILK1, CILP, CIMAP1B,
CIMAP1C, CIMIP2C, CIMIP4, CIMIP5, CIMIP6, CIMIP7, CINP, CIP2A, CIPC, CIRBP, CIRSR, CISD1, CISD2, CISD3, CISH, CIT, CITED2, CITED4, CIZ1, CKAP2, CKAP2L, CKAP4, CKAP5, CKLF, CKLF-CMTM1,
CKS1B, CKS2, CLASP1, CLASP2, CLASRP, CLBA1, CLC, CLCC1, CLCF1, CLCN2, CLCN3, CLCN6, CLCN7, CLDN12, CLDN34, CLDN4, CLDN5, CLDN6, CLDND1, CLEC12A, CLEC12B, CLEC14A, CLEC16A, CLEC17A, CLEC2D,
CLEC4D, CLEC4E, CLEC4G, CLHC1, CLIC1, CLIC2, CLIC3, CLIC4, CLIP1, CLIP2, CLK1, CLK2, CLK3, CLK4, CLMN, CLMP, CLN3, CLN5, CLN6, CLN8, CLNS1A, CLOCK, CLP1, CLPB, CLPP,
CLPTM1, CLPTM1L, CLPX, CLRN3, CLSPN, CLSTN1, CLSTN2, CLSTN3, CLTA, CLTB, CLTC, CLTCL1, CLU, CLUH, CLUL1, CLVS1, CLYBL, CMA1, CMBL, CMC1, CMIP, CMKLR2, CMPK1, CMPK2, CMSS1,
CMTM3, CMTM4, CMTM5, CMTM6, CMTM8, CMTR1, CMTR2, CNBD2, CNBP, CNDP2, CNGA3, CNIH1, CNIH3, CNKSR1, CNKSR3, CNN1, CNN2, CNN3, CNNM2, CNNM3, CNNM4, CNOT1, CNOT10, CNOT11, CNOT12,
CNOT2, CNOT3, CNOT6, CNOT6L, CNOT7, CNOT8, CNOT9, CNP, CNPPD1, CNPY1, CNPY2, CNPY3, CNPY4, CNR1, CNRIP1, CNST, CNTFR, CNTN2, CNTN3, CNTN4, CNTN5, CNTN6, CNTNAP2, CNTNAP4, CNTRL,
COA1, COA4, COA5, COA6, COA7, COA8, COBLL1, COCH, COG1, COG2, COG3, COG4, COG5, COG6, COG7, COG8, COIL, COL12A1, COL13A1, COL14A1, COL16A1, COL17A1, COL19A1, COL1A1, COL20A1,
COL22A1, COL23A1, COL25A1, COL27A1, COL3A1, COL4A1, COL4A2, COL4A3, COL6A3, COL6A5, COL7A1, COL9A1, COL9A2, COL9A3, COLEC11, COLGALT1, COLGALT2, COLQ, COMMD1, COMMD10, COMMD2, COMMD3, COMMD3-BMI1, COMMD5, COMMD6,
COMMD7, COMMD8, COMMD9, COMT, COMTD1, COP1, COPA, COPB1, COPB2, COPE, COPG1, COPG2, COPS2, COPS3, COPS4, COPS5, COPS6, COPS7A, COPS7B, COPS8, COPZ1, COQ10A, COQ10B, COQ2, COQ3,
COQ4, COQ5, COQ6, COQ7, COQ8B, COQ9, CORO1A, CORO1B, CORO1C, CORO2A, CORO2B, CORO6, CORO7, CORO7-PAM16, COTL1, COX10, COX15, COX16, COX17, COX18, COX19, COX20, COX4I1, COX5A, COX5B,
COX6A1, COX6B1, COX6B2, COX7A2, COX7A2L, COX7B, COX7C, COX8A, COXFA4, COXFA4L3, CP, CPA3, CPA6, CPAMD8, CPAP, CPB1, CPD, CPE, CPEB1, CPEB2, CPEB3, CPEB4, CPED1, CPLANE1, CPLANE2,
CPM, CPNE1, CPNE2, CPNE4, CPNE5, CPNE7, CPNE8, CPOX, CPPED1, CPQ, CPS1, CPSF1, CPSF2, CPSF3, CPSF4, CPSF6, CPSF7, CPT1C, CPT2, CPTP, CPVL, CPXM1, CR1L, CRABP2, CRACD,
CRACDL, CRACR2A, CRADD, CRAMP1, CRAT, CRB1, CRB2, CRBN, CRCP, CREB1, CREB3, CREB3L1, CREB3L2, CREB3L3, CREB3L4, CREB5, CREBBP, CREBL2, CREBRF, CREBZF, CREG1, CRELD1, CRELD2, CREM, CRHR1,
CRIM1, CRIP1, CRIP2, CRIPAK, CRIPTO, CRISP1, CRISPLD1, CRISPLD2, CRK, CRKL, CRLF1, CRLF2, CRLF3, CRLS1, CRMP1, CRNKL1, CROT, CRPPA, CRTAM, CRTAP, CRTC1, CRTC2, CRY1, CRY2, CRYAB,
CRYBA4, CRYBG1, CRYBG2, CRYBG3, CRYGN, CRYGS, CRYL1, CRYM, CRYZ, CRYZL1, CS, CSAD, CSDE1, CSE1L, CSF1, CSF1R, CSF2RA, CSF2RB, CSF3, CSF3R, CSGALNACT1, CSGALNACT2, CSHL1, CSK, CSKMT,
CSMD1, CSMD2, CSMD3, CSNK1A1, CSNK1D, CSNK1E, CSNK1G1, CSNK1G2, CSNK1G3, CSNK2A1, CSNK2A2, CSNK2B, CSPG5, CSPP1, CSRNP1, CSRNP2, CSRP3, CST3, CST7, CST9, CSTA, CSTB, CSTF1, CSTF2, CSTF2T,
CSTF3, CSTPP1, CTBP1, CTBP2, CTBS, CTC1, CTCF, CTCFL, CTDNEP1, CTDP1, CTDSP1, CTDSP2, CTDSPL, CTDSPL2, CTF1, CTH, CTIF, CTNNA1, CTNNA2, CTNNA3, CTNNAL1, CTNNB1, CTNNBIP1, CTNNBL1, CTNND1,
CTNND2, CTNS, CTPS1, CTPS2, CTR9, CTSB, CTSC, CTSD, CTSE, CTSG, CTSH, CTSK, CTSL, CTSO, CTSV, CTSZ, CTTN, CTTNBP2, CTTNBP2NL, CTU1, CTU2, CTXN1, CUEDC1, CUEDC2, CUL1,
CUL2, CUL3, CUL4A, CUL4B, CUL5, CUL7, CUL9, CUTA, CUTC, CUX1, CUX2, CWC15, CWC22, CWC25, CWC27, CWF19L1, CWF19L2, CWH43, CX3CR1, CXADR, CXCL12, CXCL2, CXCL3, CXCL8, CXCR2,
CXCR3, CXCR4, CXCR6, CXorf58, CXXC1, CXXC4, CXXC5, CYB561, CYB561A3, CYB561D1, CYB561D2, CYB5B, CYB5D1, CYB5D2, CYB5R1, CYB5R2, CYB5R3, CYB5R4, CYB5R5, CYBA, CYBC1, CYBRD1, CYC1, CYCS, CYFIP2,
CYGB, CYLD, CYP11A1, CYP1A1, CYP20A1, CYP24A1, CYP26A1, CYP26B1, CYP27B1, CYP2E1, CYP2R1, CYP2S1, CYP2U1, CYP46A1, CYP4F3, CYP4V2, CYP51A1, CYREN, CYRIB, CYS1, CYSLTR1, CYSLTR2, CYSRT1, CYSTM1, CYTH1,
CYTH2, CYTH4, CYTIP, CZIB, DAAM1, DAB1, DAB2, DAB2IP, DACT1, DACT2, DACT3, DAD1, DAG1, DAGLA, DAGLB, DALRD3, DAND5, DAO, DAOA, DAP, DAP3, DAPK1, DAPK2, DAPK3, DAPP1,
DARS1, DARS2, DAW1, DAXX, DAZAP1, DAZAP2, DAZL, DBF4, DBF4B, DBI, DBN1, DBNDD1, DBNDD2, DBNL, DBP, DBT, DBX2, DCAF1, DCAF10, DCAF11, DCAF12, DCAF12L2, DCAF13, DCAF15, DCAF16,
DCAF17, DCAF4, DCAF5, DCAF6, DCAF7, DCAF8, DCAKD, DCBLD1, DCBLD2, DCDC2, DCHS2, DCK, DCLK1, DCLK2, DCLK3, DCLRE1A, DCLRE1B, DCLRE1C, DCP1A, DCP1B, DCP2, DCPH1, DCSTAMP, DCTD, DCTN2,
DCTN3, DCTN4, DCTN5, DCTN6, DCTPP1, DCUN1D2, DCUN1D3, DCUN1D4, DCUN1D5, DCXR, DDA1, DDAH2, DDB1, DDB2, DDHD1, DDHD2, DDI2, DDIT3, DDIT4, DDIT4L, DDOST, DDR1, DDX1, DDX11, DDX17,
DDX18, DDX19A, DDX19B, DDX21, DDX23, DDX25, DDX27, DDX28, DDX31, DDX39A, DDX39B, DDX3X, DDX41, DDX42, DDX46, DDX47, DDX49, DDX5, DDX50, DDX51, DDX52, DDX54, DDX55, DDX56, DDX59,
DDX6, DDX60L, DEAF1, DECR1, DECR2, DEDD, DEDD2, DEF6, DEF8, DEFB121, DEGS1, DEK, DELE1, DELEC1, DENND10, DENND11, DENND1A, DENND1B, DENND1C, DENND2A, DENND2B, DENND2D, DENND3, DENND4A, DENND4B,
DENND5A, DENND5B, DENND6A, DENND6B, DENR, DEPDC1, DEPDC1B, DEPDC4, DEPDC5, DEPDC7, DEPP1, DERA, DERL2, DERPC, DESI1, DESI2, DET1, DFFB, DGAT1, DGAT2, DGCR2, DGCR6L, DGCR8, DGKA, DGKD,
DGKE, DGKG, DGKH, DGKI, DGKQ, DGKZ, DGLUCY, DGUOK, DHCR24, DHCR7, DHDDS, DHDH, DHFR, DHFR2, DHODH, DHPS, DHRS11, DHRS12, DHRS13, DHRS3, DHRS4L2, DHRS7B, DHRS9, DHRSX, DHTKD1,
DHX15, DHX16, DHX29, DHX30, DHX32, DHX33, DHX34, DHX35, DHX36, DHX38, DHX40, DHX57, DHX8, DHX9, DIABLO, DIAPH1, DIAPH3, DICER1, DIDO1, DIMT1, DIO2, DIP2A, DIP2B, DIPK1A, DIPK2A,
DIRAS1, DIRAS2, DIS3, DIS3L, DIS3L2, DISC1, DISP1, DISP3, DIXDC1, DKC1, DKFZp434P228, DKK1, DKK2, DKK3, DLAT, DLC1, DLD, DLEU1, DLEU7, DLG2, DLG4, DLGAP1, DLGAP4, DLGAP5, DLL1,
DLL3, DLL4, DLST, DLX1, DLX2, DLX3, DLX4, DLX6, DMAC2L, DMAP1, DMBX1, DMC1, DMGDH, DMKN, DMRTA1, DMTF1, DMTN, DMWD, DMXL1, DMXL2, DNA2, DNAAF1, DNAAF10, DNAAF19, DNAAF3,
DNAAF4, DNAAF5, DNAAF6, DNAAF8, DNAH10, DNAH11, DNAH12, DNAH14, DNAH2, DNAH7, DNAH9, DNAI1, DNAI4, DNAI7, DNAJA1, DNAJA2, DNAJA3, DNAJA4, DNAJB1, DNAJB11, DNAJB12, DNAJB13, DNAJB14, DNAJB2, DNAJB4,
DNAJB5, DNAJB6, DNAJB9, DNAJC1, DNAJC10, DNAJC11, DNAJC13, DNAJC14, DNAJC16, DNAJC18, DNAJC19, DNAJC2, DNAJC21, DNAJC24, DNAJC25, DNAJC25-GNG10, DNAJC27, DNAJC28, DNAJC3, DNAJC30, DNAJC4, DNAJC5, DNAJC6, DNAJC7, DNAJC8,
DNAJC9, DNAL1, DNALI1, DNASE1, DNASE1L1, DNASE2, DNHD1, DNLZ, DNM1, DNM1L, DNM2, DNM3, DNMBP, DNMT1, DNMT3A, DNMT3B, DNPEP, DNPH1, DNTTIP1, DNTTIP2, DOCK10, DOCK11, DOCK2, DOCK3, DOCK4,
DOCK5, DOCK6, DOCK7, DOCK8, DOCK9, DOK1, DOK2, DOK3, DOK4, DOK6, DOLK, DOLPP1, DONSON, DOP1A, DOP1B, DORIP1, DOT1L, DPAGT1, DPCD, DPEP1, DPEP2, DPF1, DPF2, DPH1, DPH2,
DPH3, DPH5, DPH6, DPH7, DPM1, DPM2, DPM3, DPP10, DPP3, DPP8, DPP9, DPPA2, DPY19L1, DPY19L3, DPY19L4, DPY30, DPYD, DPYS, DPYSL2, DPYSL3, DPYSL5, DR1, DRAM1, DRAM2, DRAP1,
DRC10, DRC12, DRC2, DRC3, DRC4, DRC5, DRC7, DRC8, DRC9, DRD1, DRD2, DRG1, DRG2, DRGX, DROSHA, DSCAML1, DSCC1, DSCR4, DSCR8, DSE, DSG2, DSN1, DST, DSTN, DSTYK,
DTD1, DTD2, DTHD1, DTL, DTNA, DTNB, DTNBP1, DTWD1, DTWD2, DTX3L, DTX4, DTYMK, DUS1L, DUS2, DUS3L, DUS4L, DUSP1, DUSP10, DUSP11, DUSP12, DUSP13B, DUSP14, DUSP16, DUSP18, DUSP19,
DUSP2, DUSP21, DUSP22, DUSP28, DUSP3, DUSP4, DUSP5, DUSP6, DUSP7, DUSP8, DUT, DVL1, DVL2, DVL3, DXO, DYM, DYNC1H1, DYNC1I1, DYNC1I2, DYNC1LI1, DYNC1LI2, DYNC2I1, DYNC2I2, DYNLL1, DYNLRB1,
DYNLT1, DYNLT2, DYNLT2B, DYNLT4, DYRK1A, DYRK3, DYRK4, DYSF, DZANK1, DZIP1, DZIP3, E2F1, E2F2, E2F3, E2F4, E2F6, E2F7, E4F1, EAF1, EAF2, EAPP, EARS2, EBAG9, EBPL, ECD,
ECE1, ECE2, ECH1, ECHDC1, ECHDC2, ECI1, ECI2, ECM1, ECPAS, ECSIT, ECT2, EDAR, EDC3, EDC4, EDDM13, EDEM1, EDEM2, EDEM3, EDF1, EDN1, EDNRA, EDRF1, EEA1, EED, EEF1A1,
EEF1AKMT1, EEF1AKMT2, EEF1AKMT4, EEF1AKMT4-ECE2, EEF1B2, EEF1D, EEF1E1, EEF1E1-BLOC1S5, EEF1G, EEF2, EEF2K, EEFSEC, EEIG1, EEIG2, EEPD1, EFCAB11, EFCAB12, EFCAB13, EFCAB14, EFCAB7, EFEMP2, EFHB, EFHC1, EFHC2, EFHD1
